# BIOCARTA_CREM_PATHWAY

Organism: Homo sapiens
Source: MSigDB C2, Enrichment Map gene sets

Genes (5):
ADCY1, CREM, FHL5, FSHB, FSHR
